Organism: Mus musculus
Source: Enrichr library ChEA 2022
Set type: target genes near binding peaks of a transcription factor in ChIP experiments
Resource: https://maayanlab.cloud/chea3/

Genes (164):
Kif21b, Lax1, Unc5b, Brip1, Npnt, Il24, Tinagl1, Slc43a2, Smox, Hebp1, Phlda2, Meis3, Penk, Hsd17b7, Dna2, Yod1, Itga11, Aloxe3, Pcolce, Slc45a3, Prkca, Kit, Postn, Fhl1, Thy1,
Itpr1, Fbln5, Clip3, Gpr50, Mfge8, Pmp22, Tmprss13, Dbi, Atp2b4, Htatip2, Slc2a9, Adm2, Trib3, Lsp1, Tead2, Acsbg1, Lrrc15, Fos, Fads2, Hadha, Hsdl2, Pltp, Krtdap, Nppb, Prickle1,
Fam20a, Snai3, Pold1, Sdhd, Morn4, Plagl1, Icam1, Diras2, Ngf, Shroom3, Plin2, Atad2, Grb10, Sdcbp2, Ercc2, Oxct1, Mtus1, Depdc7, Bbs9, Olfml3, Tln2, Fat4, Arsk, Tnfrsf18, Herpud1,
Upk1b, Cbs, Aebp1, Itpkb, Adora2b, Hadhb, Tsen2, Agrn, Ccnd1, Elovl6, Col6a2, Chac1, Tmem125, E2f8, Abhd6, Csrp2, Bdkrb2, Them5, Abhd1, Qpct, Syngr1, Uevld, Crabp1, Svep1, Trip13,
Dhdh, Thbs2, Osgin1, Tulp3, Crip2, Rtn1, Wipi1, Cacna1g, Vsnl1, Arhgdib, Pola1, Cdc42ep3, Adamts2, Ggct, Masp1, Tgfbi, Hmgcs2, Lancl1, Lin28b, Dpy19l3, Anxa6, Etfb, Abhd14a, Htr2a, Epb41l3,
Cgref1, Slc28a3, Fst, Plod1, Abhd14b, Foxn1, Gpr153, Rsad1, Pop1, Aldh9a1, Slc26a9, Cdc23, Col1a1, Mcam, Nrp1, Arhgef16, Phgdh, Ptpru, Mfap2, Rgs17, Zfp30, Kcnk1, Nav1, Myl7, Ppard,
Hyal3, Lrrc17, Ceacam1, Trappc2l, Pdgfra, Pla2g4a, Dnase1l2, Slc29a1, Sh3bp5, Ddit3, Slc4a4, Pck2, Adh7, Irf3

Gene list: PPARD 23176727 ChIP-Seq KERATINOCYTES Mouse
Study: PMID:23176727
